# mir30e

Organism: Homo sapiens
Source: Harmonizome dataset GeneRIF Biological Term Annotations
Set type: biological term
Association: gene-biological term associations from literature-supported statements describing functions of genes
Measurement: association by literature curation

Genes (7):
TCF7L2, MIR30E, NFKBIA, MIR16-2, MIR378A, MIR30A, BMI1
